Organism: Candida albicans SC5314
Source: Candida Genome Database phenotype annotations

Genes whose perturbation gives this phenotype (16):
- NPL3 (mRNA-binding protein): null, homozygous diploid, classical genetics, 16 deg PMID:23381995
- VMA2 (H(+)-transporting V1 sector ATPase subunit B): repressible, heterozygous diploid, classical genetics, 25 deg PMID:25038082
- PMT2 (dolichyl-phosphate-mannose-protein mannosyltransferase): null, heterozygous diploid, classical genetics PMID:15659169
- SLD1 (Sld1p): null, homozygous diploid, classical genetics
- CAS5 (Cas5p): null, homozygous diploid, systematic mutation set, reduced temperature, severely sensitive PMID:20041210
- CUP5 (H(+)-transporting V0 sector ATPase subunit c): repressible, heterozygous diploid, classical genetics, repressive conditions, doxycycline or tetracycline PMID:23913543
- YDJ1 (type I HSP40 co-chaperone): null, homozygous diploid, classical genetics, lower temperature PMID:29082232
- SOH1 (Soh1p): null, homozygous diploid, classical genetics, 16 deg PMID:22496666
- PKC1 (protein kinase C): null, homozygous diploid, classical genetics, rescued by sorbitol PMID:16079350
- GPA2 (guanine nucleotide-binding protein subunit alpha): null, homozygous diploid, classical genetics, reduced temperature PMID:20558315
- CHO1 (CDP-diacylglycerol-serine O-phosphatidyltransferase): null, homozygous diploid, classical genetics, 37, 30 15 degrees C PMID:20132453
- PSD2 (phosphatidylserine decarboxylase 2): null, homozygous diploid, classical genetics, 37, 30 and 15 degrees C PMID:20132453
- GIS2 (mRNA-binding translational activator): null, homozygous diploid, systematic mutation set, reduced temperature, strongly sensitive PMID:20041210
- SLR1 (Slr1p): null, homozygous diploid, classical genetics, 16 deg PMID:23381995
- FGR15 (Fgr15p): null, homozygous diploid, systematic mutation set, reduced temperature, strongly sensitive PMID:20041210
- PLC1 (phosphatidylinositol phospholipase C): repressible, heterozygous diploid, classical genetics PMID:16207920

Phenotype: cold sensitivity: increased
Sensitivity to temperatures that are lower than optimal growth temperature.
